Organism: Drosophila melanogaster
Source: TFLink, small-scale evidence

Targets (2):
- en (engrailed): electrophoretic mobility shift assay [REDfly]; PMID 16155187, 20965965
- Ubx (Ultrabithorax): electrophoretic mobility shift assay [REDfly]; PMID 16155187, 20965965

Transcription factor: dar1 (dendritic arbor reduction 1)
